Organism: Sus scrofa
Source: Gene Ontology annotations
Aspect: biological process
Evidence codes: IEA electronic annotation

Genes annotated directly (1):
- BTF3 (basic transcription factor 3): involved in, IEA

GO term: negative regulation of protein localization to endoplasmic reticulum
Any process that stops, prevents or reduces the frequency, rate or extent of protein localization to endoplasmic reticulum.
Identifier: GO:1905551
Synonyms: down regulation of protein localisation in endoplasmic reticulum; down regulation of protein localization in endoplasmic reticulum; down regulation of protein localization in ER; down regulation of protein localization to endoplasmic reticulum; down-regulation of protein localisation in endoplasmic reticulum; down-regulation of protein localization in endoplasmic reticulum
Parent terms: is a negative regulation of protein localization; is a regulation of protein localization to endoplasmic reticulum
Regulates: negatively regulates protein localization to endoplasmic reticulum
